# Refsum disease

Organism: Xenopus laevis
Source: Alliance of Genome Resources disease annotations
Evidence codes: IEA electronic annotation

A lipid metabolic disorder that is characterized by a tetrad of clinical abnormalities: retinitis pigmentosa, peripheral neuropathy, cerebellar ataxia, and accumulation of an unusual branched-chain fatty acid, phytanic acid, in blood and tissues.

Associated genes (2):
- phyh.L (phytanoyl-CoA 2-hydroxylase L homeolog): implicated via orthology, IEA based on PHYH (Hsa)
- phyh.S (phytanoyl-CoA 2-hydroxylase S homeolog): implicated via orthology, IEA based on PHYH (Hsa)

Further genes annotated to more specific terms (2):
ndrg1.S, ndrg1.L

Identifier: DOID:10582
Synonyms: Adult Refsum Disease; Classic Refsum Disease; Hemeralopia Heredoataxia Polyneuritiformis; Hereditary Motor And Sensory Neuropathy Iv; Hereditary Motor and Sensory Neuropathy Type IV; Heredopathia Atactica Polyneuritiformis
Parent terms: is a motor peripheral neuropathy; is a lipid metabolism disorder; is a Metabolic Brain Diseases, Inborn; is a peroxisomal disease
Child terms with annotated genes: Charcot-Marie-Tooth disease type 4D (2)
